# intracellular glucose homeostasis

Organism: Macaca mulatta
Source: Gene Ontology annotations
Aspect: biological process
Evidence codes: IBA biological aspect of ancestor; IEA electronic annotation

A homeostatic process involved in the maintenance of a steady state level of glucose within a cell.

Genes annotated directly (7):
- GCKR (glucokinase regulator): involved in, IBA
- GCG (glucagon): involved in, IBA
- HK2 (hexokinase 2): involved in, IEA; IBA
- HKDC1 (hexokinase domain containing 1): involved in, IBA; IEA
- HK3 (hexokinase 3): involved in, IBA; IEA
- HK1 (hexokinase 1): involved in, IEA; IBA
- GCK (glucokinase): involved in, IBA; IEA

Genes annotated directly: involved in, IEA (16):
- LRRC8A (leucine rich repeat containing 8 VRAC subunit A)
- NUCKS1 (nuclear casein kinase and cyclin dependent kinase substrate 1)
- LRRC8D (leucine rich repeat containing 8 VRAC subunit D)
- NR1D1 (nuclear receptor subfamily 1 group D member 1)
- SIRT1 (sirtuin 1)
- HIF1A (hypoxia inducible factor 1 subunit alpha)
- NGFR (nerve growth factor receptor)
- CARTPT (CART prepropeptide)
- PIK3R2 (phosphoinositide-3-kinase regulatory subunit 2)
- FOXK1 (forkhead box K1)
- LOC694289
- ATF2 (activating transcription factor 2)
- ARRB1 (arrestin beta 1)
- PIK3R1 (phosphoinositide-3-kinase regulatory subunit 1)
- FOXK2 (forkhead box K2)
- NR1H4 (nuclear receptor subfamily 1 group H member 4)

Further genes annotated to more specific terms (29):
- UCP2 (uncoupling protein 2)
- AGER (advanced glycosylation end-product specific receptor)
- PRKACA (protein kinase cAMP-activated catalytic subunit alpha)
- FSHB (follicle stimulating hormone subunit beta)
- MLXIPL (MLX interacting protein like)
- SOX4 (SRY-box transcription factor 4)
- RACK1 (receptor for activated C kinase 1)
- RAB11B (RAB11B, member RAS oncogene family)
- PCK2 (phosphoenolpyruvate carboxykinase 2, mitochondrial)
- RPTOR (regulatory associated protein of MTOR complex 1)
- GAS6 (growth arrest specific 6)
- CYP7A1 (cytochrome P450 family 7 subfamily A member 1)
- KAT5 (lysine acetyltransferase 5)
- KCNB1 (potassium voltage-gated channel subfamily B member 1)
- TRA2B (transformer 2 beta homolog)
- GPER1 (G protein-coupled estrogen receptor 1)
- ERN1 (endoplasmic reticulum to nucleus signaling 1)
- USF1 (upstream transcription factor 1)
- PCK1 (phosphoenolpyruvate carboxykinase 1)
- PRKAA2 (protein kinase AMP-activated catalytic subunit alpha 2)
- FSHR (follicle stimulating hormone receptor)
- SLC39A14 (solute carrier family 39 member 14)
- PTPRN2 (protein tyrosine phosphatase receptor type N2)
- OGT (O-linked N-acetylglucosamine (GlcNAc) transferase)
- PTPRN (protein tyrosine phosphatase receptor type N)
- SLC12A7 (solute carrier family 12 member 7)
- RAB11FIP2 (RAB11 family interacting protein 2)
- IGF1R (insulin like growth factor 1 receptor)
- PRKAA1 (protein kinase AMP-activated catalytic subunit alpha 1)

Identifier: GO:0001678
Synonyms: cell glucose homeostasis; cellular glucose homeostasis
Parent terms: is a glucose homeostasis; is a intracellular chemical homeostasis
Child terms with annotated genes: cellular response to glucose stimulus (29)
